# P-type potassium:proton transporter activity

Organism: Xenopus tropicalis
Source: Gene Ontology annotations
Aspect: molecular function
Evidence codes: IBA biological aspect of ancestor; IEA electronic annotation

Enables the transfer of a solute or solutes from one side of a membrane to the other according to the reaction: ATP + H2O + H+(in) + K+(out) = ADP + phosphate + H+(out) + K+(in).

Genes annotated directly (2):
- atp12al (ATPase, H+/k+ transporting, nongastric, alpha polypeptide like): enables, IEA
- atp4a (ATPase H+/K+ transporting subunit alpha): enables, IEA; IBA

Identifier: GO:0008900
Synonyms: hydrogen/potassium-exchanging ATPase activity; hydrogen:potassium exchanging ATPase activity; hydrogen:potassium-exchanging ATPase activity
Parent terms: is a P-type proton-exporting transporter activity; is a P-type potassium transmembrane transporter activity
